# male reproductive system mesenchyme

Organism: Mus musculus
Source: Alliance of Genome Resources curated wild-type expression
Aspect: anatomical structure
Further genes annotated only to more specific terms: 367

Genes expressed here (14):
- Pgr (progesterone receptor): (TS26, immunohistochemistry) PMID:37335379
- Fgf7 (fibroblast growth factor 7): (TS24, RNA in situ) PMID:7655084; (TS22, RNA in situ) PMID:7655084
- Ntrk2 (neurotrophic tyrosine kinase, receptor, type 2): (TS22, immunohistochemistry) PMID:10491653
- Fgfr2 (fibroblast growth factor receptor 2): (TS24, RNA in situ) PMID:7655084
- Ntf3 (neurotrophin 3): (TS22, immunohistochemistry) PMID:10491653
- Acta2 (actin alpha 2, smooth muscle, aorta): (TS22, immunohistochemistry) PMID:10491653
- Aldh1a2 (aldehyde dehydrogenase family 1, subfamily A2): (TS23, RNA in situ) PMID:18393306
- Esr1 (estrogen receptor 1 (alpha)): (TS26, immunohistochemistry) PMID:37335379
- Cyp26a1 (cytochrome P450, family 26, subfamily a, polypeptide 1): (TS25, RNA in situ) PMID:18393306
- Ar (androgen receptor): (TS26, immunohistochemistry) PMID:37335379; (TS26, immunohistochemistry) PMID:11735006; 1 more
- Cyp26b1 (cytochrome P450, family 26, subfamily b, polypeptide 1): (TS25, RNA in situ) PMID:18393306
- Mmp2 (matrix metallopeptidase 2): (TS21, RNA in situ) PMID:11880357; (TS22, RNA in situ) PMID:11880357
- Amhr2 (anti-Mullerian hormone type 2 receptor): (TS21, RNA in situ) PMID:11880357; (TS25, RNA in situ) PMID:31232694; 1 more
- Ngfr (nerve growth factor receptor (TNFR superfamily, member 16)): (TS22, immunohistochemistry) PMID:10491653

Identifier: EMAPA:35975
Parent terms: is a reproductive system mesenchyme; part of male reproductive system
Child terms with annotated genes: mesonephric mesenchyme of male (213); genital tubercle mesenchyme of male (65); mesenchyme of nephric duct of male (54); mesenchyme of degenerating rest of paramesonephric duct of male (5); mesenchyme of male preputial swelling (34); mesenchyme of scrotal swelling (22); mesenchyme of glans penis (2); prepuce mesenchyme of male (2); mesenchyme of penile body (1); peri-prostatic mesenchyme (60); mesenchyme of degenerating paramesonephric duct of male (1); mesenchyme of paramesonephric duct of male (26); testis mesenchyme (48)
